Structure: decidua basalis
Species: Mus musculus
Database: Alliance of Genome Resources curated wild-type expression
Identifier: EMAPA:35270
Parent terms: part of decidua
Aspect: anatomical structure

Genes expressed here (36):
- Ahnak (AHNAK nucleoprotein): (TS28, immunohistochemistry) PMID:14516657
- Cd3e (CD3 antigen, epsilon polypeptide): (TS28, immunohistochemistry) PMID:9927324
- Ebi3 (Epstein-Barr virus induced gene 3): (TS28, RT-PCR) PMID:12646495
- Epo (erythropoietin): (TS28, immunohistochemistry)
- Epor (erythropoietin receptor): (TS28, immunohistochemistry)
- Fasl (Fas ligand): (TS28, immunohistochemistry) PMID:9126971
- Htra1 (HtrA serine peptidase 1): (TS28, RNA in situ) PMID:25446274
- Htra3 (HtrA serine peptidase 3): (TS28, RNA in situ) PMID:25446274
- Ifngr1 (interferon gamma receptor 1): (TS28, RNA in situ) PMID:8182339
- Il23a (interleukin 23, alpha subunit p19): (TS28, RT-PCR) PMID:12646495
- Il27ra (interleukin 27 receptor, alpha): (TS28, RT-PCR) PMID:12646495
- Inhba (inhibin beta-A): (TS28, immunohistochemistry) PMID:17071781
- Inhbb (inhibin beta-B): (TS28, immunohistochemistry) PMID:17071781
- Itga2 (integrin alpha 2): (TS28, immunohistochemistry) PMID:7521231; (TS28, RNA in situ) PMID:7521231
- Lama1 (laminin, alpha 1): (TS28, RNA in situ) PMID:8286607
- Lamb1 (laminin B1): (TS28, RNA in situ) PMID:8286607
- Lamc1 (laminin, gamma 1): (TS28, RNA in situ) PMID:8286607
- Lrp1 (low density lipoprotein receptor-related protein 1): (TS28, RNA in situ) PMID:8798151
- Lta (lymphotoxin A): (TS28, RT-PCR) PMID:12603600
- Ltb (lymphotoxin B): (TS28, RT-PCR) PMID:12603600
- Ltbr (lymphotoxin B receptor): (TS28, RT-PCR) PMID:12603600
- Nid1 (nidogen 1): (TS28, RNA in situ) PMID:8286607
- Olr1 (oxidized low density lipoprotein (lectin-like) receptor 1): (TS28, RNA in situ) PMID:18474940; (TS28, RT-PCR) PMID:18474940; 1 more
- Oprk1 (opioid receptor, kappa 1): (TS28, RNA in situ) PMID:9746745
- Penk (preproenkephalin): (TS28, RNA in situ) PMID:9746745
- Plau (plasminogen activator, urokinase): (TS28, immunohistochemistry) PMID:8798151
- Plaur (plasminogen activator, urokinase receptor): (TS28, RNA in situ) PMID:8798151
- Psap (prosaposin): (TS28, RNA in situ) PMID:7992842
- Ptprc (protein tyrosine phosphatase receptor type C): (TS28, immunohistochemistry) PMID:8182339
- Serpinb2 (serine (or cysteine) peptidase inhibitor, clade B, member 2): (TS28, RNA in situ) PMID:8798151
- Serpine1 (serine (or cysteine) peptidase inhibitor, clade E, member 1): (TS28, immunohistochemistry) PMID:8798151
- Sparc (secreted acidic cysteine rich glycoprotein): (TS28, northern) PMID:3339096
- Spp1 (secreted phosphoprotein 1): (TS28, RNA in situ) PMID:3339096; (TS28, northern) PMID:3339096
- Tgfb1 (transforming growth factor, beta 1): (TS28, RNA in situ) PMID:1696875; (TS28, RNA in situ) PMID:1373953
- Uchl1 (ubiquitin carboxy-terminal hydrolase L1): (TS28, immunohistochemistry) PMID:14562616
- Vip (vasoactive intestinal polypeptide): (TS28, immunohistochemistry) PMID:9927324
